Organism: Homo sapiens
Source: Human Phenotype Ontology gene annotations

Genes with this phenotype in their diseases (8):
- ARG1 (arginase 1): arginase deficiency (OMIM:207800)
- ASL (argininosuccinate lyase): Argininosuccinic aciduria (ORPHA:23, occasional); argininosuccinic aciduria (OMIM:207900)
- ASS1 (argininosuccinate synthase 1): citrullinemia type I (OMIM:215700, 14/14)
- ATP5F1A (ATP synthase F1 subunit alpha): mitochondrial complex V (ATP synthase) deficiency, nuclear type 4A (OMIM:620358, 2/2)
- OTC (ornithine transcarbamylase): Ornithine transcarbamylase deficiency (ORPHA:664, frequent); ornithine carbamoyltransferase deficiency (OMIM:311250, 53/56)
- SLC25A15 (solute carrier family 25 member 15): Hyperornithinemia-hyperammonemia-homocitrullinuria syndrome (ORPHA:415, frequent)
- SLC7A7 (solute carrier family 7 member 7): lysinuric protein intolerance (OMIM:222700); Lysinuric protein intolerance (ORPHA:470, occasional)
- UMPS (uridine monophosphate synthetase): Hereditary orotic aciduria (ORPHA:30, very frequent); orotic aciduria (OMIM:258900)

Genes in whose patients this phenotype was looked for and not seen (1):
- CAD (carbamoyl-phosphate synthetase 2, aspartate transcarbamylase, and dihydroorotase): developmental and epileptic encephalopathy, 50 (OMIM:616457, 0/5)

Phenotype: Oroticaciduria
An increased concentration of orotic acid in the urine.
Identifier: HP:0003218
Synonyms: High urine orotic acid levels; Increased urinary orotic acid concentration
Parent terms: is a Abnormal urine carboxylic acid level
